# allantois endothelium

Organism: Mus musculus
Source: Alliance of Genome Resources curated wild-type expression
Aspect: anatomical structure

Genes expressed here (3):
- Kdr (kinase insert domain protein receptor): (TS15, RNA in situ) PMID:10209122
- Pecam1 (platelet/endothelial cell adhesion molecule 1): (TS13, immunohistochemistry) PMID:11744703
- Thbd (thrombomodulin): (TS13, knock-in reporter) PMID:8681807

Identifier: EMAPA:31861
Parent terms: part of allantois
